GO term: protein deubiquitination involved in ubiquitin-dependent protein catabolic process
Species: Xenopus tropicalis
Database: Gene Ontology annotations
Description: The removal of one or more ubiquitin groups from a protein as part of a process of ubiquitin-dependent protein catabolism.
Identifier: GO:0071947
Parent terms: is a protein deubiquitination; part of ubiquitin-dependent protein catabolic process
Aspect: biological process
Evidence codes: IBA biological aspect of ancestor

Genes annotated directly (3):
- otud7a (OTU deubiquitinase 7A): involved in, IBA
- otud7b (OTU deubiquitinase 7B): involved in, IBA
- zranb1 (zinc finger RANBP2-type containing 1): involved in, IBA
